alpha DNA polymerase:primase complex
Dictyostelium discoideum, Gene Ontology annotations

A complex of four polypeptides, comprising large and small DNA polymerase alpha subunits and two primase subunits, which are capable of catalyzing the synthesis of an RNA primer on the lagging strand of replicating DNA and the subsequent synthesis of a small stretch of DNA. The smaller of the two primase subunits alone can catalyze oligoribonucleotide synthesis.

Identifier: GO:0005658
Synonyms: DNA polymerase alpha:primase complex; heterotetrameric polymerase alpha holoenzyme
Parent terms: is a DNA polymerase complex; is a nuclear DNA-directed RNA polymerase complex; part of nuclear replisome
Aspect: cellular component
Evidence codes: IBA biological aspect of ancestor; IEA electronic annotation; ISS sequence or structural similarity

Genes annotated directly (5):
- DDB_G0285853 (DNA polymerase alpha primase subunit): part of, ISS; IBA
- DDB_G0288209 (T7-like mitochondrial DNA helicase): part of, IEA
- polA1 (DNA polymerase alpha catalytic subunit): part of, ISS; IBA
- polA2 (DNA polymerase alpha subunit B): part of, IBA
- polA3 (DNA polymerase alpha primase subunit): part of, ISS; IBA
